Organism: Homo sapiens
Source: Gene Ontology annotations
Aspect: cellular component
Evidence codes: IDA direct assay

Genes annotated directly (1):
- ADAMTS9 (ADAM metallopeptidase with thrombospondin type 1 motif 9): located in, IDA PMID:30814516

GO term: peri-centrosomal recycling endosome
A recycling endosome that is organized around the microtubule organizing center, close to the nucleus. This is the main recycling endosome of most cells. It receives input from the Golgi as well as recycled molecules from early endosomes.
Identifier: GO:0098832
Parent terms: is a recycling endosome
